Organism: Gallus gallus
Source: miEAA, miRBase Seed family mature

microRNAs (1):
gga-miR-12249-5p

microRNA set: UGAGUAA
